# autophagy block

Organism: Caenorhabditis elegans
Source: WormBase phenotype annotations

Animals fail to undergo the cellular catabolic process in which cells digest parts of their own cytoplasm.

Genes whose perturbation gives this phenotype (4):
- bec-1 (Beclin homolog): (RNAi) WBPaper00031528
- cst-1 (Serine/threonine-protein kinase cst-1 37kDa subunit): (allele) WBPaper00046758
- unc-26 (Synaptojanin): (allele) WBPaper00062416
- vps-34 (Phosphatidylinositol 3-kinase catalytic subunit type 3): (RNAi) WBPaper00031528

Identifier: WBPhenotype:0002473
Synonyms: autophagy defective
Parent terms: is a autophagy reduced
